Organism: Homo sapiens
Source: Gene Ontology annotations
Aspect: biological process
Further genes annotated only to more specific terms: 730
Evidence codes: IEA electronic annotation

Genes annotated directly: involved in, IEA (10):
AANAT, AVP, CALR, CRK, FBN1, GAL, HCRT, PENK, SERPINF1, SLC34A1

GO term: response to peptide
Any process that results in a change in state or activity of a cell or an organism (in terms of movement, secretion, enzyme production, gene expression, etc.) as a result of a peptide stimulus.
Identifier: GO:1901652
Parent terms: is a response to chemical
Child terms with annotated genes: response to cytokine (727); cellular response to peptide (6)
